microRNA set: GO0071218 cellular response to misfolded protein
Species: Mus musculus
Database: miEAA, miRWalk GO mature

microRNAs (5):
mmu-miR-17-5p, mmu-miR-324-3p, mmu-miR-340-5p, mmu-miR-362-5p, mmu-miR-758-3p
